neuron maturation (GO:0042551)
Drosophila melanogaster, FlyEnrichr library GO Biological Process 2018

Set type: genes annotated to a Gene Ontology biological process

Genes (43):
- Atg6 (Autophagy-related 6)
- Ca-alpha1D (Ca[2+]-channel protein alpha[[1]] subunit D)
- Ca-beta (Ca2+-channel-protein-beta-subunit)
- cac (cacophony)
- CalpA (Calpain-A)
- CalpB (Calpain-B)
- ced-6 (ced-6)
- chic (chickadee)
- Dcp-1 (Death caspase-1)
- Drice (Death related ICE-like caspase)
- Dronc (Death regulator Nedd2-like caspase)
- drpr (draper)
- EcR (Ecdysone receptor)
- eff (effete)
- ftz-f1 (ftz transcription factor 1)
- Hr51 (Hormone receptor 51)
- Hrs (Hepatocyte growth factor regulated tyrosine kinase substrate)
- IKKepsilon (I-kappaB kinase epsilon)
- Imp (IGF-II mRNA-binding protein)
- kat-60L1 (katanin p60-like 1)
- kis (kismet)
- Mical (Molecule interacting with CasL)
- mop (myopic)
- Pc (Polycomb)
- Pi3K59F (Phosphatidylinositol 3-kinase 59F)
- plum (plum)
- SA1 (Stromalin 1)
- shep (alan shepard)
- shrb (shrub)
- SkpA (SKP1-related A)
- slmb (supernumerary limbs)
- SMC1 (Structural maintenance of chromosomes 1)
- Sox14 (Sox box protein 14)
- Stam (Signal transducing adaptor molecule)
- TSG101 (Tumor susceptibility gene 101)
- Uba1 (Ubiquitin activating enzyme 1)
- usp (ultraspiracle)
- Usp8 (Ubiquitin specific protease 8)
- Uvrag (UV-resistance associated gene)
- Vps15 (Vacuolar protein sorting 15)
- Vps28 (Vacuolar protein sorting 28)
- Vps4 (Vacuolar protein sorting 4)
- vtd (verthandi)
